Cell type: Tub epithelial, Kidney
Species: Mus musculus
Database: singleCellBase
Papers: Murine single-cell RNA-seq reveals cell-identity- and tissue-specific trajectories of aging
Tissue: Kidney

Markers, PMID 31754020 (1):
- Slc22a12 (solute carrier family 22 (organic anion/cation transporter), member 12)
